Organism: Saccharomyces cerevisiae S288C
Source: Saccharomyces Genome Database phenotype annotations (part 1 of 2)

Genes whose perturbation gives this phenotype (286):
- AAC3: null, systematic mutation set, hyper-susceptible mutant; fails to grow in the presence of 1.5 g/l quinine PMID:21960436
- AAT2: null, systematic mutation set, mutant grows slowly in the presence of 1.5 g/l quinine PMID:21960436
- ACB1: null, systematic mutation set, hyper-susceptible mutant; fails to grow in the presence of 1.5 g/l quinine PMID:21960436
- ADA2: null, systematic mutation set, hyper-susceptible mutant; fails to grow in the presence of 1.5 g/l quinine PMID:21960436
- ADD37: null, systematic mutation set, mutant grows slowly in the presence of 1.5 g/l quinine PMID:21960436
- AFT1: null, systematic mutation set, hyper-susceptible mutant; fails to grow in the presence of 1.5 g/l quinine PMID:21960436
- AIR1: null, systematic mutation set, hyper-susceptible mutant; fails to grow in the presence of 1.5 g/l quinine PMID:21960436
- AKR1: null, systematic mutation set, hyper-susceptible mutant; fails to grow in the presence of 1.5 g/l quinine PMID:21960436
- APM1: null, systematic mutation set, mutant grows slowly in the presence of 1.5 g/l quinine PMID:21960436
- ARC18: null, systematic mutation set, hyper-susceptible mutant; fails to grow in the presence of 1.5 g/l quinine PMID:21960436
- ARD1: null, systematic mutation set, mutant grows slowly in the presence of 1.5 g/l quinine PMID:21960436
- ARG7: null, systematic mutation set, mutant grows slowly in the presence of 1.5 g/l quinine PMID:21960436
- ARG82 (inositol polyphosphate multikinase): null, systematic mutation set, mutant grows slowly in the presence of 1.5 g/l quinine PMID:21960436
- ARV1 (sterol homeostasis protein ARV1): null, systematic mutation set, mutant grows slowly in the presence of 1.5 g/l quinine PMID:21960436
- ATG11: null, systematic mutation set, hyper-susceptible mutant; fails to grow in the presence of 1.5 g/l quinine PMID:21960436
- ATG15: null, systematic mutation set, mutant grows slowly in the presence of 1.5 g/l quinine PMID:21960436
- BAP2: null, systematic mutation set, hyper-susceptible mutant; fails to grow in the presence of 1.5 g/l quinine PMID:21960436
- BEM2: null, systematic mutation set, hyper-susceptible mutant; fails to grow in the presence of 1.5 g/l quinine PMID:21960436
- BEM4: null, systematic mutation set, hyper-susceptible mutant; fails to grow in the presence of 1.5 g/l quinine PMID:21960436
- BFR1: null, systematic mutation set, hyper-susceptible mutant; fails to grow in the presence of 1.5 g/l quinine PMID:21960436
- BLM10: null, systematic mutation set, mutant grows slowly in the presence of 1.5 g/l quinine PMID:21960436
- BNA2: null, systematic mutation set, mutant grows slowly in the presence of 1.5 g/l quinine PMID:21960436
- BRE1: null, systematic mutation set, mutant grows slowly in the presence of 1.5 g/l quinine PMID:21960436
- BRE2: null, systematic mutation set, mutant grows slowly in the presence of 1.5 g/l quinine PMID:21960436
- BRE5: null, systematic mutation set, mutant grows slowly in the presence of 1.5 g/l quinine PMID:21960436
- BUD25: null, systematic mutation set, hyper-susceptible mutant; fails to grow in the presence of 1.5 g/l quinine PMID:21960436
- BUD32: null, systematic mutation set, hyper-susceptible mutant; fails to grow in the presence of 1.5 g/l quinine PMID:21960436
- BUD7: null, systematic mutation set, mutant grows slowly in the presence of 1.5 g/l quinine PMID:21960436
- CAX4: null, systematic mutation set, hyper-susceptible mutant; fails to grow in the presence of 1.5 g/l quinine PMID:21960436
- CCC2: null, systematic mutation set, mutant grows slowly in the presence of 1.5 g/l quinine PMID:21960436
- CDC50: null, systematic mutation set, hyper-susceptible mutant; fails to grow in the presence of 1.5 g/l quinine PMID:21960436
- CDC73: null, systematic mutation set, mutant grows slowly in the presence of 1.5 g/l quinine PMID:21960436
- CGI121: null, systematic mutation set, mutant grows slowly in the presence of 1.5 g/l quinine PMID:21960436
- CHS1: null, systematic mutation set, mutant grows slowly in the presence of 1.5 g/l quinine PMID:21960436
- CHS5: null, systematic mutation set, hyper-susceptible mutant; fails to grow in the presence of 1.5 g/l quinine PMID:21960436
- CIK1: null, systematic mutation set, hyper-susceptible mutant; fails to grow in the presence of 1.5 g/l quinine PMID:21960436
- CMS1 (Cms1p): null, systematic mutation set, mutant grows slowly in the presence of 1.5 g/l quinine PMID:21960436
- CNA1: null, systematic mutation set, mutant grows slowly in the presence of 1.5 g/l quinine PMID:21960436
- CNM67: null, systematic mutation set, mutant grows slowly in the presence of 1.5 g/l quinine PMID:21960436
- COQ3: null, systematic mutation set, mutant grows slowly in the presence of 1.5 g/l quinine PMID:21960436
- COX19: null, systematic mutation set, mutant grows slowly in the presence of 1.5 g/l quinine PMID:21960436
- CRZ1: null, classical genetics PMID:19805573
- CSE2: null, systematic mutation set, mutant grows slowly in the presence of 1.5 g/l quinine PMID:21960436
- CSH1 (mannosylinositol phosphorylceramide synthase catalytic subunit CSH1): null, systematic mutation set, mutant grows slowly in the presence of 1.5 g/l quinine PMID:21960436
- CST6: null, systematic mutation set, mutant grows slowly in the presence of 1.5 g/l quinine PMID:21960436
- CTF18: null, systematic mutation set, mutant grows slowly in the presence of 1.5 g/l quinine PMID:21960436
- CTF4: null, systematic mutation set, mutant grows slowly in the presence of 1.5 g/l quinine PMID:21960436
- CTF8: null, systematic mutation set, mutant grows slowly in the presence of 1.5 g/l quinine PMID:21960436
- CTK1: null, systematic mutation set, mutant grows slowly in the presence of 1.5 g/l quinine PMID:21960436
- CTK3: null, systematic mutation set, mutant grows slowly in the presence of 1.5 g/l quinine PMID:21960436
- CWH41: null, systematic mutation set, mutant grows slowly in the presence of 1.5 g/l quinine PMID:21960436
- CWP1: null, systematic mutation set, mutant grows slowly in the presence of 1.5 g/l quinine PMID:21960436
- CYS4 (cystathionine beta-synthase CYS4): null, systematic mutation set, mutant grows slowly in the presence of 1.5 g/l quinine PMID:21960436
- CYT2: null, systematic mutation set, hyper-susceptible mutant; fails to grow in the presence of 1.5 g/l quinine PMID:21960436
- DBF2 (serine/threonine-protein kinase DBF2): null, systematic mutation set, hyper-susceptible mutant; fails to grow in the presence of 1.5 g/l quinine PMID:21960436
- DEG1: null, systematic mutation set, hyper-susceptible mutant; fails to grow in the presence of 1.5 g/l quinine PMID:21960436
- DER1: null, systematic mutation set, mutant grows slowly in the presence of 1.5 g/l quinine PMID:21960436
- DLD3: null, systematic mutation set, mutant grows slowly in the presence of 1.5 g/l quinine PMID:21960436
- DRS2: null, systematic mutation set, hyper-susceptible mutant; fails to grow in the presence of 1.5 g/l quinine PMID:21960436
- EAF7: null, systematic mutation set, mutant grows slowly in the presence of 1.5 g/l quinine PMID:21960436
- EFG1: null, systematic mutation set, mutant grows slowly in the presence of 1.5 g/l quinine PMID:21960436
- ELM1: null, systematic mutation set, mutant grows slowly in the presence of 1.5 g/l quinine PMID:21960436
- ELO2: null, systematic mutation set, mutant grows slowly in the presence of 1.5 g/l quinine PMID:21960436
- ELO3: null, systematic mutation set, hyper-susceptible mutant; fails to grow in the presence of 1.5 g/l quinine PMID:21960436
- ELP3: null, systematic mutation set, mutant grows slowly in the presence of 1.5 g/l quinine PMID:21960436
- ELP4: null, systematic mutation set, hyper-susceptible mutant; fails to grow in the presence of 1.5 g/l quinine PMID:21960436
- ELP6: null, systematic mutation set, mutant grows slowly in the presence of 1.5 g/l quinine PMID:21960436
- END3: null, systematic mutation set, mutant grows slowly in the presence of 1.5 g/l quinine PMID:21960436
- ERD1: null, systematic mutation set, mutant grows slowly in the presence of 1.5 g/l quinine PMID:21960436
- ERG24 (delta(14)-sterol reductase): null, systematic mutation set, mutant grows slowly in the presence of 1.5 g/l quinine PMID:21960436
- ERG3: null, systematic mutation set, mutant grows slowly in the presence of 1.5 g/l quinine PMID:21960436
- ERG6 (sterol 24-C-methyltransferase): null, systematic mutation set, hyper-susceptible mutant; fails to grow in the presence of 1.5 g/l quinine PMID:21960436
- FES1: null, systematic mutation set, mutant grows slowly in the presence of 1.5 g/l quinine PMID:21960436
- FET3: null, systematic mutation set, hyper-susceptible mutant; fails to grow in the presence of 1.5 g/l quinine PMID:21960436
- FMC1: null, systematic mutation set, mutant grows slowly in the presence of 1.5 g/l quinine PMID:21960436
- FTR1: null, systematic mutation set, hyper-susceptible mutant; fails to grow in the presence of 1.5 g/l quinine PMID:21960436
- FYV4: null, systematic mutation set, mutant grows slowly in the presence of 1.5 g/l quinine PMID:21960436
- FYV6: null, systematic mutation set, mutant grows slowly in the presence of 1.5 g/l quinine PMID:21960436
- FZO1: null, systematic mutation set, mutant grows slowly in the presence of 1.5 g/l quinine PMID:21960436
- GAS1: null, systematic mutation set, mutant grows slowly in the presence of 1.5 g/l quinine PMID:21960436
- GCN5: null, systematic mutation set, mutant grows slowly in the presence of 1.5 g/l quinine PMID:21960436
- GCV3: null, systematic mutation set, hyper-susceptible mutant; fails to grow in the presence of 1.5 g/l quinine PMID:21960436
- GEF1: null, systematic mutation set, hyper-susceptible mutant; fails to grow in the presence of 1.5 g/l quinine PMID:21960436
- GET2: null, systematic mutation set, mutant grows slowly in the presence of 1.5 g/l quinine PMID:21960436
- GID8: null, systematic mutation set, hyper-susceptible mutant; fails to grow in the presence of 1.5 g/l quinine PMID:21960436
- GLN3: null, systematic mutation set, mutant grows slowly in the presence of 1.5 g/l quinine PMID:21960436
- GOS1: null, systematic mutation set, hyper-susceptible mutant; fails to grow in the presence of 1.5 g/l quinine PMID:21960436
- GPB2: null, systematic mutation set, mutant grows slowly in the presence of 1.5 g/l quinine PMID:21960436
- GSC2: null, systematic mutation set, mutant grows slowly in the presence of 1.5 g/l quinine PMID:21960436
- GSH2: null, systematic mutation set, hyper-susceptible mutant; fails to grow in the presence of 1.5 g/l quinine PMID:21960436
- GTR2: null, systematic mutation set, hyper-susceptible mutant; fails to grow in the presence of 1.5 g/l quinine PMID:21960436
- HAL5: null, systematic mutation set, hyper-susceptible mutant; fails to grow in the presence of 1.5 g/l quinine PMID:21960436
- HAP2: null, classical genetics PMID:19805573
- HFA1: null, systematic mutation set, mutant grows slowly in the presence of 1.5 g/l quinine PMID:21960436
- HOF1 (formin-binding protein HOF1): null, systematic mutation set, hyper-susceptible mutant; fails to grow in the presence of 1.5 g/l quinine PMID:21960436
- HOS2: null, systematic mutation set, mutant grows slowly in the presence of 1.5 g/l quinine PMID:21960436
- HPC2: null, systematic mutation set, mutant grows slowly in the presence of 1.5 g/l quinine PMID:21960436
- HTD2: null, systematic mutation set, hyper-susceptible mutant; fails to grow in the presence of 1.5 g/l quinine PMID:21960436
- HTZ1: null, systematic mutation set, mutant grows slowly in the presence of 1.5 g/l quinine PMID:21960436
- HUR1: null, systematic mutation set, mutant grows slowly in the presence of 1.5 g/l quinine PMID:21960436
- IKI1: null, systematic mutation set, mutant grows slowly in the presence of 1.5 g/l quinine PMID:21960436
- IKI3: null, systematic mutation set, mutant grows slowly in the presence of 1.5 g/l quinine PMID:21960436
- IMG2: null, systematic mutation set, mutant grows slowly in the presence of 1.5 g/l quinine PMID:21960436
- IMP2: null, systematic mutation set, mutant grows slowly in the presence of 1.5 g/l quinine PMID:21960436
- ISU2: null, systematic mutation set, hyper-susceptible mutant; fails to grow in the presence of 1.5 g/l quinine PMID:21960436
- ITR1: null, systematic mutation set, hyper-susceptible mutant; fails to grow in the presence of 1.5 g/l quinine PMID:21960436
- KAR3: null, systematic mutation set, mutant grows slowly in the presence of 1.5 g/l quinine PMID:21960436
- KEX2: null, systematic mutation set, hyper-susceptible mutant; fails to grow in the presence of 1.5 g/l quinine PMID:21960436
- KGD1: null, systematic mutation set, mutant grows slowly in the presence of 1.5 g/l quinine PMID:21960436
- KRE1: null, systematic mutation set, mutant grows slowly in the presence of 1.5 g/l quinine PMID:21960436
- KRE6: null, systematic mutation set, mutant grows slowly in the presence of 1.5 g/l quinine PMID:21960436
- KTI12: null, systematic mutation set, mutant grows slowly in the presence of 1.5 g/l quinine PMID:21960436
- LDB7: null, systematic mutation set, hyper-susceptible mutant; fails to grow in the presence of 1.5 g/l quinine PMID:21960436
- LEM3: null, systematic mutation set, mutant grows slowly in the presence of 1.5 g/l quinine PMID:21960436
- LEU3: null, systematic mutation set, mutant grows slowly in the presence of 1.5 g/l quinine PMID:21960436
- LIP2: null, systematic mutation set, mutant grows slowly in the presence of 1.5 g/l quinine PMID:21960436
- LOA1: null, systematic mutation set, mutant grows slowly in the presence of 1.5 g/l quinine PMID:21960436
- LPD1 (dihydrolipoyl dehydrogenase): null, systematic mutation set, hyper-susceptible mutant; fails to grow in the presence of 1.5 g/l quinine PMID:21960436
- LST4: null, systematic mutation set, mutant grows slowly in the presence of 1.5 g/l quinine PMID:21960436
- LST7: null, systematic mutation set, mutant grows slowly in the presence of 1.5 g/l quinine PMID:21960436
- LTE1: null, systematic mutation set, mutant grows slowly in the presence of 1.5 g/l quinine PMID:21960436
- LYS20: null, systematic mutation set, mutant grows slowly in the presence of 1.5 g/l quinine PMID:21960436
- MAL33: null, classical genetics PMID:19805573
- MBF1: null, systematic mutation set, hyper-susceptible mutant; fails to grow in the presence of 1.5 g/l quinine PMID:21960436
- MCK1: null, systematic mutation set, mutant grows slowly in the presence of 1.5 g/l quinine PMID:21960436
- MDJ1 (Mdj1p): null, systematic mutation set, hyper-susceptible mutant; fails to grow in the presence of 1.5 g/l quinine PMID:21960436
- MDM20: null, systematic mutation set, mutant grows slowly in the presence of 1.5 g/l quinine PMID:21960436
- MDM34: null, systematic mutation set, mutant grows slowly in the presence of 1.5 g/l quinine PMID:21960436
- MDR1: null, systematic mutation set, mutant grows slowly in the presence of 1.5 g/l quinine PMID:21960436
- MIG2: null, classical genetics PMID:19805573
- MLS1: null, systematic mutation set, mutant grows slowly in the presence of 1.5 g/l quinine PMID:21960436
- MMS22 (Mms22p): null, systematic mutation set, mutant grows slowly in the presence of 1.5 g/l quinine PMID:21960436
- MMS4: null, systematic mutation set, mutant grows slowly in the presence of 1.5 g/l quinine PMID:21960436
- MNN10: null, systematic mutation set, hyper-susceptible mutant; fails to grow in the presence of 1.5 g/l quinine PMID:21960436
- MNR2: null, systematic mutation set, mutant grows slowly in the presence of 1.5 g/l quinine PMID:21960436
- MOT3: null, systematic mutation set, mutant grows slowly in the presence of 1.5 g/l quinine PMID:21960436
- MRC1: null, systematic mutation set, mutant grows slowly in the presence of 1.5 g/l quinine PMID:21960436
- MRE11: null, systematic mutation set, mutant grows slowly in the presence of 1.5 g/l quinine PMID:21960436
- MRP17: null, systematic mutation set, hyper-susceptible mutant; fails to grow in the presence of 1.5 g/l quinine PMID:21960436
- MRPL28: null, systematic mutation set, mutant grows slowly in the presence of 1.5 g/l quinine PMID:21960436
- MRPL51: null, systematic mutation set, mutant grows slowly in the presence of 1.5 g/l quinine PMID:21960436
- MRPS16: null, systematic mutation set, hyper-susceptible mutant; fails to grow in the presence of 1.5 g/l quinine PMID:21960436
- MSN5: null, systematic mutation set, hyper-susceptible mutant; fails to grow in the presence of 1.5 g/l quinine PMID:21960436
- MSY1: null, systematic mutation set, mutant grows slowly in the presence of 1.5 g/l quinine PMID:21960436
- MTF1 (RNA polymerase specificity factor): null, systematic mutation set, mutant grows slowly in the presence of 1.5 g/l quinine PMID:21960436

Phenotype: resistance to chemicals: decreased (quinine)
Parent terms: is a resistance to chemicals: decreased
